Set: response to metal ion (GO:0010038)
Species: Caenorhabditis elegans
Database: WormEnrichr library Coexpression Predicted GO Biological Process 2018
Set type: genes predicted for the term from their co-expression with genes already linked to it

Genes (200):
aat-5, abt-2, abts-3, ace-2, acl-7, acy-3, acy-4, aex-3, amt-3, atgp-1, avr-15, bar-1, bug-1, cab-1, camt-1, catp-1, catp-7, cca-1, cccp-1, cdk-14, cebp-1, ceh-18, cgt-1, ckr-2, clp-4,
cpna-1, cpna-5, cpz-2, cyp-33C7, cyp-33C9, daf-12, daf-4, daf-5, dgk-1, dig-1, dkf-2, dlk-1, dop-2, dop-5, dyn-1, eat-17, eat-6, egl-10, egl-15, egl-19, egl-2, egl-4, egl-44, egl-8, epg-5,
eps-8, ets-4, exc-5, exc-7, F21D12.3, F54D1.6, fbl-1, fbxl-1, frm-3, fshr-1, fut-8, gap-1, gbb-1, gbb-2, gcp-2.1, gcy-28, gon-1, gon-2, gpa-7, gpcp-1, grk-2, gtl-1, haf-4, haf-7, hda-4,
hif-1, him-4, hlh-11, ida-1, ipla-2, ist-1, itr-1, jph-1, jun-1, K09E9.4, kcc-1, kcc-2, kcnl-2, kin-1, kin-2, kin-29, klf-1, klu-2, lat-2, let-805, lfe-2, lgc-39, lgc-50, lin-14, lin-18,
lin-2, lin-59, madf-9, marc-5, mbl-1, mca-3, mef-2, mgl-2, mgl-3, mlk-1, mrp-1, mrp-2, msi-1, nca-2, ncr-1, ncx-4, nep-2, nhl-1, nhr-6, nhr-85, nhx-4, nhx-8, nipi-3, nlg-1, npr-28,
olrn-1, pbo-4, pde-1, pde-3, pde-4, pde-6, pdfr-1, pept-3, pgp-10, plc-1, prk-1, pry-1, ptl-1, qui-1, R07E3.1, R08F11.1, rbc-1, rbf-1, rpm-1, saeg-1, scd-2, scrm-1, sek-4, slo-1, slo-2,
sma-10, sma-4, sma-9, smp-2, snf-3, snt-5, soc-2, sulp-8, swt-1, syx-2, tank-1, tat-2, tax-6, tbc-14, tmc-1, tom-1, tpa-1, trak-1, trk-1, trp-2, tub-2, twk-8, unc-10, unc-103, unc-104,
unc-13, unc-14, unc-16, unc-18, unc-2, unc-31, unc-36, unc-43, unc-49, unc-51, unc-53, unc-64, unc-68, unc-7, unc-73, unc-79, unc-80, unc-82, unc-9, vhp-1, Y38F2AR.12, Y47G6A.5, Y70G10A.3, ZC190.4, zfh-2
